tRNA (guanine(37)-N1)-methyltransferase activity
Pseudomonas aeruginosa PAO1, Gene Ontology annotations

Catalysis of the reaction: S-adenosyl-L-methionine + guanine(37) in tRNA = N(1)-methylguanine(37) in tRNA + S-adenosyl-L-homocysteine.

Identifier: GO:0052906
Synonyms: tRNA (guanine(37)-N(1))-methyltransferase activity; tRNA (guanosine(37)-N(1))-methyltransferase activity; tRNA (guanosine(37)-N1-)-methyltransferase activity
Parent terms: is a tRNA (guanine) methyltransferase activity
Aspect: molecular function
Evidence codes: IBA biological aspect of ancestor; IEA electronic annotation

Genes annotated directly (1):
- trmD (tRNA (guanine-N(1)-)-methyltransferase): enables, IEA; IBA
